# GMQ

Organism: Homo sapiens
Source: DGIdb

Targets (4):
- ASIC3 (acid sensing ion channel subunit 3): activator; GuideToPharmacology
- FEN1 (flap structure-specific endonuclease 1): DTC
- RAD52 (RAD52 DNA repair protein): DTC
- SMAD3 (SMAD family member 3): DTC
